# enucleate erythrocyte differentiation

Organism: Canis lupus familiaris
Source: Gene Ontology annotations
Aspect: biological process
Evidence codes: IEA electronic annotation; IMP mutant phenotype

The process in which a myeloid precursor cell acquires specialized features of an erythrocyte without a nucleus. An example of this process is found in Mus musculus.

Genes annotated directly (2):
- CEBPG (CCAAT enhancer binding protein gamma): involved in, IEA
- TSPO2 (translocator protein 2): involved in, IMP PMID:32358067; IEA

Further genes annotated to more specific terms (1):
- NEMP1 (nuclear envelope integral membrane protein 1)

Identifier: GO:0043353
Synonyms: enucleate RBC differentiation; enucleate red blood cell differentiation
Parent terms: is a erythrocyte differentiation
Child terms with annotated genes: enucleate erythrocyte development (1)
